Organism: Drosophila melanogaster
Source: Alliance of Genome Resources curated wild-type expression

Genes expressed here (4):
- Obp28a (Odorant-binding protein 28a): (adult stage, RNA in situ) PMID:27845621
- Obp19a (Odorant-binding protein 19a): (adult stage, RNA in situ) PMID:27845621
- Or82a (Odorant receptor 82a): (adult stage, in situ reporter) PMID:16139208; (adult stage, in situ reporter) PMID:27845621
- Or47a (Odorant receptor 47a): (adult stage, in situ reporter) PMID:17220884; (adult stage, in situ reporter) PMID:25327641

Structure: antennal basiconic sensillum ab5
Small antennal basiconic sensillum innervated by the dendrites of two olfactory receptor neurons, Or82a and Or47a (Couto et al., 2005; Gonzales et al., 2021).
Identifier: FBbt:00067043
Parent terms: is a small basiconic sensillum of antennal segment 3
